clofedanol
Homo sapiens, Probes & Drugs

Targets (6):
- OPRK1 (opioid receptor kappa 1): biochemical pActivity 5.15
- HRH1 (histamine receptor H1): antagonist
- KCNH2 (potassium voltage-gated channel subfamily H member 2): biochemical pActivity 5.47
- HTR2C (5-hydroxytryptamine receptor 2C): biochemical pActivity 5.08
- ADRA1A (adrenoceptor alpha 1A): biochemical pActivity 4.93
- HTR2A (5-hydroxytryptamine receptor 2A): cellular pActivity 5.36
